GO term: wound healing, spreading of epidermal cells
Species: Sus scrofa
Database: Gene Ontology annotations
Description: The migration of an epidermal cell along or through a wound gap that contributes to the reestablishment of a continuous epidermis.
Identifier: GO:0035313
Parent terms: is a wound healing, spreading of cells
Aspect: biological process
Evidence codes: IBA biological aspect of ancestor; IEA electronic annotation; ISS sequence or structural similarity

Genes annotated directly (2):
- ARHGAP24 (Rho GTPase activating protein 24): involved in, IBA
- PLET1 (placenta expressed transcript 1): involved in, IBA; ISS

Genes annotated directly: involved in, IEA (6):
ITGA5, HBEGF, WNT7A, ADAM17, COL5A1, MMP12
